Phenotype: abnormal temporal bone petrous part morphology
Species: Mus musculus
Database: Mouse Genome Informatics, Mammalian Phenotype annotations of single-gene genotypes
Description: any structural anomaly of the dense, pyramid-shaped portion of the temporal bone that is wedged in at the base of the skull between the sphenoid and occipital bones; directed medially, forward, and a little upward, it presents a base, an apex, three surfaces, and three angles, and houses in its interior, the components of the inner ear; the petrous portion is among the most basal elements of the skull and forms part of the endocranium
Identifier: MP:0030319
Synonyms: abnormal pars petrosa (os temporale) morphology; abnormal pars petrosa ossis temporalis morphology; abnormal petrosal bone morphology; abnormal petrous bone morphology; abnormal petrous temporal bone morphology
Parent terms: is a abnormal temporal bone morphology; is a abnormal basicranium morphology
Child terms with annotated genes: abnormal bony labyrinth (12); abnormal oval window morphology (5); abnormal round window morphology (6); abnormal styloid process morphology (13); abnormal subarcuate fossa morphology (3); absent temporal bone petrous part (1)

Genes whose perturbation gives this phenotype (3):
- Ank (progressive ankylosis): Ank<tm1.1Kng>/Ank<tm1.1Kng> PMID:17186460
- Bmp7 (bone morphogenetic protein 7): Bmp7<tm1.2Dgra>/Bmp7<tm1.2Dgra> PMID:19127565
- Ednra (endothelin receptor type A): Ednra<m1Mhda>/Ednra<+> PMID:27671791; Ednra<m1Mhda>/Ednra<m1Mhda> PMID:27671791

Further genes annotated to more specific terms (31):
Chd7 Crsl Dlx5 Ece1 Enpp1 Fgfr1 Fign Gas1 Gbx2 H13 Hectd1 Hoxa2 Ift56 Igf1r Lama2 Lmx1a Mafb Nog Pax3 Pax8 Pbx1 Pou3f3 Pou3f4 pr Rpl38
S1pr2 Sh3pxd2a Six1 Tbx10 Tnfrsf11b Tub
